GO term: positive regulation of B cell activation
Species: Gallus gallus
Database: Gene Ontology annotations
Description: Any process that activates or increases the frequency, rate or extent of B cell activation.
Identifier: GO:0050871
Synonyms: positive regulation of B lymphocyte activation; positive regulation of B-cell activation; positive regulation of B-lymphocyte activation; up regulation of B cell activation; up-regulation of B cell activation; upregulation of B cell activation
Parent terms: is a regulation of B cell activation; is a positive regulation of lymphocyte activation
Regulates: positively regulates B cell activation
Child terms with annotated genes: positive regulation of B cell proliferation (20); positive regulation of B cell differentiation (4); positive regulation of isotype switching (10)
Aspect: biological process
Evidence codes: IEA electronic annotation

Genes annotated directly: involved in, IEA (4):
AKIRIN2, CD81, SH3KBP1, TNIP2

Further genes annotated to more specific terms (29):
A0A3Q2TUG5, A0A8V0XN35, A0A8V0YJ50, ATP11C, BCL2, BCL6, CD38, CD74, CLCF1, EPHB2, HMCES, INPP5D, MIF, MSH2, MSH6, NCKAP1L, NFATC2, P01875, PAXIP1, PCID2, PMS2, PTPRC, RIF1, SASH3, SHLD2,
SHLD3, TFRC, TP53BP1, VAV3
